Organism: Homo sapiens
Source: Gene Ontology annotations
Aspect: biological process
Evidence codes: IEA electronic annotation; IMP mutant phenotype

Genes annotated directly (1):
- IDUA (alpha-L-iduronidase): acts upstream of or within, IMP PMID:21873421 | involved in, IEA

GO term: heparin proteoglycan catabolic process
The chemical reactions and pathways resulting in the breakdown of heparin proteoglycans, which consist of a core protein linked to a heparin glycosaminoglycan. The heparin chain is composed of the repeating disaccharide unit beta-(1,4)-N-acetyl-D-glucosamine-alpha-(1,4)-hexuronic acid, the former being either sulfated or deacetylated on its amino group as well as sulfated on one of its hydroxyl groups and the latter being a mixture of sulfated and nonsulfated D-glucuronic and L-iduronic acids. Heparin is similar to heparan sulfate but it contains more N-sulfate and O-sulfate groups.
Identifier: GO:0030211
Synonyms: heparin breakdown; heparin catabolism; heparin degradation
Parent terms: is a proteoglycan catabolic process; is a heparin proteoglycan metabolic process
